Organism: Danio rerio
Source: Gene Ontology annotations
Aspect: biological process
Evidence codes: IEA electronic annotation

Genes annotated directly (2):
- afdna (afadin, adherens junction formation factor a): involved in, IEA
- myo9aa (myosin IXAa): involved in, IEA

Further genes annotated to more specific terms (213):
ache, actb2, adamtsl4, afdnb, agrn, ajm1, als2a, bdnf, borcs8, bsnb, c1ql1, c1ql1l2, c1ql2, c1ql3a, c1ql4a, cacna1fa, cbln11, cbln12, cbln17, cbln20, ccm2, cdh1, cdh10b, cdh11, cdh12a,
cdh12b, cdh13, cdh15, cdh19, cdh2, cdh22, cdh24a, cdh24b, cdh26.1, cdh26.2, cdh27, cdh28, cdh30, cdh31, cdh5, cdh7a, cdh8, cdhr5-rs, cdhr5a, cdhr5b, chodl, cldn19, cldn28, cldn5b, cldn7a,
cldn7b, clstn3, cnksr2b, cntn3a.1, ctbp2a, ctbp2l, ctnna1, dbnlb, dlg1a, dlg1b, dlg2, dlg4b, dok7b, dsc2l, dsg2.1, dsg2.2, dsg2l, dspa, dspb, efhc2, elfn1a, elfn1b, elfn2a, ephb3a, erc1a,
erc1b, fbxo45, fn1a, fyna, gabra1, gabra2a, gabra5, gabra6a, gabra6b, gabrb2b, gabrg1, gars1, get3, gfpt1, gjd2b, gphna, gphnb, grhl1, heg1, il1rapl1b, inaa, inab, inavaa, inf2, inpp5ka,
jupa, kirrel3b, lims1, llgl2, lrp4, lrrc4.1, lrrc4.2, lrrc4ba, lrrc4bb, lrrc4cb, lsr, magi2a, mapk7, marveld2a, marveld2b, mfn2, mtm1, myo7aa, myo9ab, nbeaa, neff2, nefla, nlgn2a, nlgn3a, nlgn3b,
nlgn4xa, npas4a, nphs1, nrxn1a, nrxn1b, nrxn3a, nrxn3b, oclna, oclnb, palm1a, palm1b, patj, pclob, pdzrn3a, pdzrn3b, pkp2, pleca, plecb, plekha7a, plxna1a, plxna2, plxna3, plxna4, plxnb1a, plxnb3,
plxnc1, popdc1, ppfia3, ppfia4, ppfibp1a, ppfibp1b, ppfibp2b, prkcg, prkci, prrt1, ptprda, ptprdb, ptprfb, ptprsa, ptprsb, rab13, rims3, sdk1a, sdk2b, sez6a, shank2b, shank3b, shisa7a, shisa7b, si:busm1-71b9.3,
si:ch211-186j3.6, si:ch211-250n8.1, si:ch73-61d6.3, si:ch73-74h11.1, si:dkey-178e17.1, si:dkey-22o22.2, si:dkey-30c15.12, si:dkey-40c11.2, si:dkeyp-110c7.4, si:dkeyp-74b6.2, slc25a1a, slc25a1b, slc39a9, smn1, sncgb, syn1, syn2a, syn2b, synj1, tardbpa, tenm1, tenm3, tenm4, tjp1b, tjp2a,
tjp3, tln2a, tln2b, tmem108, trip4, unm_hu7912, ush1c, vwa1, yes1, zc4h2, zdhhc2, zmp:0000000625, znf703

GO term: cell junction organization
A process that is carried out at the cellular level which results in the assembly, arrangement of constituent parts, or disassembly of a cell junction. A cell junction is a specialized region of connection between two cells or between a cell and the extracellular matrix.
Identifier: GO:0034330
Synonyms: cell junction assembly and maintenance; cell junction organisation
Parent terms: is a cellular component organization
Child terms with annotated genes: cell junction assembly (88); cell junction maintenance (32); cell-cell junction organization (78); synapse organization (133); cell-substrate junction organization (3)
